# Hist1h4i

Organism: Mus musculus
Source: miEAA, miRTarBase mature

microRNAs (4):
mmu-miR-3082-5p, mmu-miR-5135, mmu-miR-665-3p, mmu-miR-139-5p
